# Dysplastic erythropoesis

Organism: Homo sapiens
Source: Human Phenotype Ontology gene annotations

Genes with this phenotype in their diseases (1):
- STEAP3 (STEAP3 metalloreductase): Severe congenital hypochromic anemia with ringed sideroblasts (ORPHA:300298, occasional)

Identifier: HP:0012134
Parent terms: is a Abnormal erythrocyte morphology
